Organism: Mus musculus
Source: Gene Ontology annotations
Aspect: molecular function
Evidence codes: IEA electronic annotation; ISO sequence orthology; ISS sequence or structural similarity

Genes annotated directly (1):
- Gramd2a (GRAM domain containing 2A): enables, ISS; IEA; ISO

GO term: endoplasmic reticulum-plasma membrane adaptor activity
The binding activity of a molecule that brings together a plasma membrane with an endoplasmic reticulum membrane, via membrane lipid binding, to establish membrane contact sites and mediate exchange and communication.
Identifier: GO:0160214
Parent terms: is a membrane-membrane adaptor activity
